regulation of blood vessel remodeling (GO:0060312)
Mus musculus, miEAA, GO Annotations mature

microRNAs (1):
mmu-miR-29b-3p
